Organism: Mus musculus
Source: Alliance of Genome Resources disease annotations
Evidence codes: IEA electronic annotation

Associated genes (1):
- Myl1 (myosin, light polypeptide 1): implicated via orthology, IEA based on MYL1 (Hsa)

Disease: congenital myopathy 14
A congenital myopathy that is characterized by onset of severe muscle weakness apparent at birth and sometimes in utero and that has material basis in homozygous mutation in the MYL1 gene on chromosome 2q32. Affected infants have difficulty breathing independently and usually require mechanical ventilation for variable lengths of time.
Identifier: DOID:0081346
Synonyms: CMYO14; CMYP14; Congenital Myopathy with Fast-Twitch (Type ii) Fiber Atrophy; congenital myopathy with reduced type 2 muscle fibers; MYL1-RELATED CONDITION; MYOFTA
Parent terms: is a autosomal recessive disease; is a congenital myopathy; is a atrophic muscular disease
